SB-630812
Homo sapiens, DSigDB

Evidence: kinase inhibitor profiling, GSK panel

Targets (1):
- STK10 (serine/threonine kinase 10): 2.71% of control activity at 1uM
